Organism: Saccharomyces cerevisiae S288C
Source: Saccharomyces Genome Database phenotype annotations

Genes whose perturbation gives this phenotype (7):
- CLN3 (cyclin CLN3): overexpression, classical genetics PMID:17596521
- SAG1 (Sag1p): null, classical genetics, Smaller nucleus size at G1 PMID:34575807
- SCH9 (serine/threonine protein kinase SCH9): null, classical genetics PMID:17596521
- SFP1 (zinc-coordinating transcription factor SFP1): null, classical genetics PMID:17596521
- SPO11 (DNA topoisomerase (ATP-hydrolyzing)): null, classical genetics, nuclear volume 68% of wild type PMID:27074839
- SYH1 (Syh1p): overexpression, classical genetics, moderate levels of overexpression PMID:18327588
- WHI5 (transcriptional repressor WHI5): null, classical genetics PMID:17596521

Phenotype: size of nucleus: decreased
The size of the nucleus.
